positive regulation of cell-cell adhesion mediated by cadherin
Homo sapiens, Gene Ontology annotations

Any process that activates or increases the frequency, rate or extent of cell-cell adhesion mediated by cadherin.

Identifier: GO:2000049
Parent terms: is a positive regulation of cell-cell adhesion; is a regulation of cell-cell adhesion mediated by cadherin
Regulates: positively regulates cell-cell adhesion mediated by cadherin
Aspect: biological process
Evidence codes: IBA biological aspect of ancestor; IC inferred by curator; IDA direct assay; IEA electronic annotation; IMP mutant phenotype; TAS traceable author statement

Genes annotated directly (9):
- ADAM19 (ADAM metallopeptidase domain 19): involved in, IDA (occurs in placenta; occurs in trophoblast) PMID:19727588
- AFDN (afadin, adherens junction formation factor): involved in, IMP PMID:16882694; IMP (occurs in epithelial cell) PMID:16882694
- DENND6A (DENN domain containing 6A): involved in, IDA PMID:22595670; IBA
- FOXA1 (forkhead box A1): involved in, IC PMID:20160041
- FOXA2 (forkhead box A2): involved in, IC PMID:20160041
- PTPRU (protein tyrosine phosphatase receptor type U): involved in, IDA PMID:16574648
- SERPINF2 (serpin family F member 2): involved in, TAS PMID:17203182
- SMAD7 (SMAD family member 7): involved in, IDA PMID:18593713; IEA
- TJP1 (tight junction protein 1): involved in, IMP (occurs in microvascular endothelial cell) PMID:25753039
